prominosome
Canis lupus familiaris, Gene Ontology annotations

An extracellular membrane-bounded vesicle that contains prominin proteins (in mouse Prom1/CD33 or Prom2) and are found in body fluids including ventricular fluid, saliva, urine and seminal fluid. In the ventricular fluid of the developing mouse brain two major classes of these particles have been observed (P2 particles of 500-1000 nm and P4 particles of 50-80 nm) which likely originate from microvilli, primary cilia and/or the midbody of neuroepithelial cells. The physiological role is not known.

Identifier: GO:0071914
Synonyms: prominin-containing extracellular membrane vesicle
Parent terms: is a extracellular vesicle
Aspect: cellular component
Evidence codes: IBA biological aspect of ancestor; IEA electronic annotation

Genes annotated directly (2):
- PROM1 (prominin 1): located in, IEA
- PROM2 (prominin 2): is active in, IBA | located in, IEA
